# RBM6 human tf ARCHS4 coexpression

Organism: Homo sapiens
Source: Enrichr library ARCHS4 TFs Coexp
Set type: genes whose expression correlates most with the named gene across public RNA-seq samples
Resource: http://amp.pharm.mssm.edu/archs4

Genes (299):
NSD3, AC024560.3, EZH1, LDHAL6CP, SCAPER, ZNF527, ERV3-1, AL365202.1, NSUN6, ARID1B, TRIM13, ALPK1, N4BP2L2, LRRC74B, TMEM116, STRN3, PHC3, LUC7L, CYP4V2, TM4SF4, C6orf62, PPP2R5C, GOLGA6L9, ZNF713, SHPRH,
CNOT9, GPR22, ZNF891, SEC31B, RP11-16E23.4, GGNBP1, ZNF382, SLC22A25, TCF4, TCEANC, FER, MKRN9P, INSL6, SERBP1P5, PAXBP1, ZNF471, OGA, ZNF662, CATIP, SRSF11, ZNF83, ATRX, ZNF841, PBRM1, GOLGA2P5,
CCT6A3P, NCMAP, RP11-386I23.1, OR7D2, RP5-1000K24.2, STAG3L5P, TUT4, VPS13B, RRN3P1, BRWD1, AHSA2P, LRRC37A2, NPAP1, DMTF1, ANKRD20A19P, AKAP9, LRIG2, ODF2L, ZDHHC15, PTGR3, DNAJC16, SOX11, PLEKHM1P1, PIAS2, TNRC6B,
SLIRP-OT1, RP11-428G5.7, AP006285.1, SECISBP2, TMEM209, MDM4, ZKSCAN1, BCL11B, AP006285.2, OLA1P3, WSB1, SRGAP3, SLX4IP, CDK5RAP3, HNRNPH1, ARPIN, ELMOD3, INTS6, SF3B1, RP4-635E18.9, REV3L, CCNL2, TSC1, GTF2IRD2B, SLFN12L,
CTC-281F24.3, PDXDC2P, ZNF506, SLC30A4, ZNF814, DIP2A, CHD2, RP11-203I2.2, RP11-307A17.2, KANSL1L, RP11-490K7.4, RAD52, REDIC1, NPIPB3, ZFX, TRMO, RP11-646I6.3, CD200, STAT2, AGO3, DOCK8-AS1, ZNF674, TMEM232, AFF3, ROBO2,
ZNF224, C2orf92, NUGGC, APOL4, POGZ, ANKRD10, CFAP69, ZNF969P, SMARCC2, FCRL2, F2RL3, RSPRY1, GOLGA8A, LHFPL5, RGPD6, ANKRD12, SRSF5, MAGI2, PATE4, DCLRE1C, AMD1P4, CCDC144BP, CNR2, KANSL1, SCG5,
ATAT1, TTLL3, PAN3, MPHOSPH8, FBXL20, NSUN5P1, TPTE2P2, SLC30A2, LMBR1L, FNBP4, RP11-722G7.1, VPS13C, RP11-460G11.2, SNX29P2, ANKRD36B, CARD8, NAIP, TSPYL1, TRIM52, MARCHF6, RGPD5, ATOSA, CACNB2, SBNO1, C1orf56,
TRA2A, PCSK7, PRPF39, CLEC2D, FNIP1, TP53BP1, POU5F2, INTU, OTUD6A, ZNF665, OGT, C3orf70, KAT6B, ASTN2, PCDHGA8, FAM76A, C1orf167, ZNF552, TRMT10B, CDC42SE2, PILRB, NFIA, SSBP2, SPATA1, RBM5,
LPIN3, LONP2, PLIN5, ZBTB25, INPP5B, SH2D6, ZNF141, TTC14, PTPN4, BMS1P1, CFAP97D1, OPRM1, ZBTB37, GABPB2, NUDT3, CCDC38, TIAL1, CD40LG, NPIPB5, HERC2P2, ANKRD44, YWHAQP5, ZNF333, NEK1, ZSCAN30,
KDM5D, DPYSL2, NBPF12, EFCAB3, USP4, PDE4C, AP1G2, RP11-33B1.1, ASPA, HERC2P9, UVSSA, TMED4, PPIP5K2, PLPP5, UBA6, CLK1, SDHCP4, PARP15, ANKRD36, POLR3E, P2RX5-TAX1BP3, QTRT2, MDS2, STARD9, R3HDM2,
ASXL3, DAAM1, GIPR, RICTOR, AL049794.1, ARGLU1, ANKRD36C, GOLGA8B, FAM110B, SLC25A45, BAZ2B, CSNK2A3, RP1-76C18.1, PLEKHH2, SLC5A5, ZNF37BP, FAM47E, TIA1, ST18, KMT2E, CA5B, RBM26, NDE1P2, HSP90AB2P, PHIP,
PTEN, OFCC1, CSNK1A1, ETNK1, PNISR, CEP95, ADNP, TMEM105, ANKZF1, ASB18, ABCA5, SRSF6, OSGEP, PCMTD2, GRIA3, DMBT1L1, ARL17B, DDHD1, RUNX1T1, FCRL5, RBM39, ZNF292, CATSPER2, RIMKLB
